Organism: Homo sapiens
Source: HumanCyc, ConsensusPathDB

Genes (2):
- CTSD (cathepsin D)
- TPO (thyroid peroxidase)

Pathway: thyroid hormone biosynthesis
